oligodendrocyte cell fate specification
Xenopus laevis, Gene Ontology annotations

The process in which a cell becomes capable of differentiating autonomously into an oligodendrocyte in an environment that is neutral with respect to the developmental pathway. Upon specification, the cell fate can be reversed.

Identifier: GO:0021778
Parent terms: is a glial cell fate specification; part of oligodendrocyte cell fate commitment
Aspect: biological process
Evidence codes: IEA electronic annotation

Genes annotated directly (1):
- olig2.L (oligodendrocyte lineage transcription factor 2 L homeolog): acts upstream of or within, IEA
